# response to wounding

Organism: Mus musculus
Source: Gene Ontology annotations
Aspect: biological process
Further genes annotated only to more specific terms: 334
Evidence codes: IBA biological aspect of ancestor; IDA direct assay; IEA electronic annotation; IEP expression pattern; IGI genetic interaction; IMP mutant phenotype; ISO sequence orthology; ISS sequence or structural similarity; NAS non-traceable author statement; TAS traceable author statement

Any process that results in a change in state or activity of a cell or an organism (in terms of movement, secretion, enzyme production, gene expression, etc.) as a result of a stimulus indicating damage to the organism.

Genes annotated directly (110):
- Mir16-2 (microRNA 16-2): acts upstream of or within, IEP PMID:24205035
- Mir20a (microRNA 20a): acts upstream of or within, IEP PMID:24205035
- Cd2ap (CD2-associated protein): acts upstream of or within, IMP PMID:27076424
- Odam (odontogenic, ameloblast asssociated): involved in, IDA (occurs in gingival epithelium) PMID:25911094
- BC028528 (cDNA sequence BC028528): acts upstream of or within, IDA PMID:29999589
- Enpp1 (ectonucleotide pyrophosphatase/phosphodiesterase 1): involved in, IMP PMID:24530784
- Tgfb1 (transforming growth factor, beta 1): involved in, ISS; IEA
- Ankrd22 (ankyrin repeat domain 22): acts upstream of or within, IMP PMID:34217895 | involved in, IBA
- Serpine2 (serine (or cysteine) peptidase inhibitor, clade E, member 2): acts upstream of or within, IMP PMID:17409231
- Casp3 (caspase 3): acts upstream of or within, IDA PMID:14507967
- Il6 (interleukin 6): acts upstream of or within, IDA PMID:19404405
- Tmprss4 (transmembrane protease, serine 4): acts upstream of or within, IMP (occurs in lung) PMID:29529050
- Pate4 (prostate and testis expressed 4): acts upstream of or within, IDA PMID:18387948
- Wnt1 (WNT family member 1): involved in, IEA
- Fosl1 (fos-like antigen 1): acts upstream of or within, IMP PMID:30990796
- Tnfaip3 (tumor necrosis factor, alpha-induced protein 3): involved in, NAS PMID:20430393
- Ccl2 (C-C motif chemokine ligand 2): acts upstream of or within, IDA PMID:19404405
- Mir106a (microRNA 106a): acts upstream of or within, IEP PMID:24205035
- Mrln (myoregulin): acts upstream of or within, IEP PMID:24917243
- Hspa12b (heat shock protein family A (Hsp70) member 12B): acts upstream of or within, IMP (occurs in lung; happens during response to lipopolysaccharide) PMID:26428851
- Prr33 (proline rich 33): acts upstream of or within, IEP PMID:24917243
- Itgb6 (integrin beta 6): acts upstream of or within, IDA PMID:24319098; IDA PMID:24488487
- Mir451a (microRNA 451a): acts upstream of or within, IEP PMID:24205035
- F2 (coagulation factor II): involved in, IEA; ISO
- Map2k4 (mitogen-activated protein kinase kinase 4): acts upstream of or within, IMP PMID:25100604
- A330069E16Rik (RIKEN cDNA A330069E16 gene): acts upstream of or within, IEP PMID:24917243
- Mirt2 (myocardial infraction associated transcript 2): acts upstream of or within, IEP PMID:24917243
- Fndc4 (fibronectin type III domain containing 4): acts upstream of or within, IMP PMID:39197598
- Mir26a-2 (microRNA 26a-2): acts upstream of or within, IEP PMID:24205035
- Sulf2 (sulfatase 2): acts upstream of or within, IMP PMID:23740243
- Grin2a (glutamate receptor, ionotropic, NMDA2A (epsilon 1)): acts upstream of or within, IGI with Grin2c PMID:9512392; IMP PMID:9822733
- Slc1a2 (solute carrier family 1 (glial high affinity glutamate transporter), member 2): acts upstream of or within, IMP PMID:9180080
- Pdgfb (platelet derived growth factor subunit B): involved in, ISS; ISO
- Wdr83 (WD repeat domain containing 83): acts upstream of or within, IMP PMID:29402223
- Comt (catechol-O-methyltransferase): acts upstream of or within, IMP PMID:22169008; IMP PMID:31164811
- Mir106b (microRNA 106b): acts upstream of or within, IEP PMID:24205035
- Col6a1 (collagen, type VI, alpha 1): acts upstream of or within, IMP PMID:22343710; IMP PMID:25158062; IDA PMID:25989472; IMP PMID:25989472; 1 more
- Il17a (interleukin 17A): acts upstream of or within, ISO | involved in, IDA PMID:22727489; IEA; ISO
- Nppc (natriuretic peptide type C): involved in, IMP PMID:29501420
- Cers2 (ceramide synthase 2): involved in, IMP PMID:25333455
- Inhbb (inhibin beta-B): involved in, ISS; IEA
- Bax (BCL2-associated X protein): acts upstream of or within, IMP PMID:14507967
- Hmga1 (high mobility group AT-hook 1): acts upstream of or within, IMP PMID:22207709
- Pax6 (paired box 6): involved in, IEA
- Gli1 (GLI-Kruppel family member GLI1): acts upstream of or within, IDA PMID:23740243; IMP PMID:23740243
- Gabrb3 (GABRB3, gamma-aminobutyric acid type A receptor subunit beta 3): acts upstream of or within, IDA PMID:31920516
- Gpx1 (glutathione peroxidase 1): acts upstream of or within, IMP PMID:11579147
- Il33 (interleukin 33): acts upstream of or within, IDA PMID:31674275
- Gm12610 (predicted gene 12610): acts upstream of or within, IDA PMID:31674275
- Gkn2 (gastrokine 2): acts upstream of or within, IDA PMID:32226647; IMP PMID:32226647
- Snhg15 (small nucleolar RNA host gene 15): acts upstream of or within, IMP PMID:32483152
- Havcr1 (hepatitis A virus cellular receptor 1): acts upstream of or within, IMP (occurs in metanephros) PMID:29402223 | involved in, ISS; ISO
- Abhd2 (abhydrolase domain containing 2): acts upstream of or within, IMP PMID:15721306
- Tgfb2 (transforming growth factor, beta 2): involved in, ISS; IEA
- Grin2c (glutamate receptor, ionotropic, NMDA2C (epsilon 3)): acts upstream of or within, IGI with Grin2a PMID:9512392
- Zfp36 (zinc finger protein 36): involved in, IDA PMID:20166898; IEA; ISO
- 4833427F10Rik (RIKEN cDNA 4833427F10 gene): acts upstream of or within, IEP PMID:24917243
- Aurka (aurora kinase A): acts upstream of or within, ISO PMID:19435814
- Nfix (nuclear factor I/X): acts upstream of or within, IMP PMID:32183151; IMP PMID:33004674 | involved in, IMP PMID:26923583
- Mir26a-1 (microRNA 26a-1): acts upstream of or within, IEP PMID:24205035
- Fgfr1op2 (FGFR1 oncogene partner 2): involved in, IBA
- Mir494 (microRNA 494): acts upstream of or within, IDA PMID:20837890; IMP PMID:20837890
- 2210409D07Rik (RIKEN cDNA 2210409D07 gene): acts upstream of or within, IEP PMID:24917243
- C1qtnf4 (C1q and tumor necrosis factor related protein 4): acts upstream of or within, IMP (occurs in lung) PMID:33080044
- Nmnat3 (nicotinamide nucleotide adenylyltransferase 3): acts upstream of or within, IDA PMID:16914673
- Map2k7 (mitogen-activated protein kinase kinase 7): acts upstream of or within, IMP PMID:25100604
- Fbxw10 (F-box and WD-40 domain protein 10): acts upstream of or within, IMP PMID:31400758
- Mir20b (microRNA 20b): acts upstream of or within, IEP PMID:24205035
- Defb20 (defensin beta 20): acts upstream of or within, IDA (occurs in epididymis) PMID:33060057
- Mir26b (microRNA 26b): acts upstream of or within, IEP PMID:24205035
- Mir338 (microRNA 338): involved in, IDA PMID:31281513
- Nr3c1 (nuclear receptor subfamily 3, group C, member 1): acts upstream of or within, IDA PMID:32226647
- Naglu (alpha-N-acetylglucosaminidase (Sanfilippo disease IIIB)): acts upstream of or within, IMP PMID:12111813
- Mir16-1 (microRNA 16-1): acts upstream of or within, IEP PMID:24205035
- Tnc (tenascin C): involved in, IEA; ISO
- Cuedc2 (CUE domain containing 2): acts upstream of or within, IMP (happens during response to oxidative stress) PMID:27286733
- Col3a1 (collagen, type III, alpha 1): involved in, IDA PMID:32979396
- Nfia (nuclear factor I/A): acts upstream of or within, IMP PMID:33004674
- Ddit3 (DNA-damage inducible transcript 3): involved in, IMP PMID:24530784
- Cd5l (CD5 antigen-like): involved in, IDA PMID:26726878
- 6330407A03Rik (RIKEN cDNA 6330407A03 gene): acts upstream of or within, IEP PMID:24917243
- Lcn10 (lipocalin 10): acts upstream of or within, IMP (occurs in endothelial cell) PMID:37392461
- Il1rl1 (interleukin 1 receptor-like 1): acts upstream of or within, IDA PMID:31674275
- Mir17 (microRNA 17): acts upstream of or within, IEP PMID:24205035
- Syt11 (synaptotagmin XI): involved in, IMP (occurs in astrocyte) PMID:26450452
- Mir22hg (Mir22 host gene (non-protein coding)): acts upstream of or within, IEP PMID:24917243
- Vash1 (vasohibin 1): acts upstream of or within, ISO PMID:23056314
- Abcg2 (ATP binding cassette subfamily G member 2 (Junior blood group)): acts upstream of or within, IMP PMID:20829509
- Srsf5 (serine and arginine-rich splicing factor 5): acts upstream of or within, IDA PMID:9857059
- Klk8 (kallikrein related-peptidase 8): involved in, IDA PMID:10196465; IDA PMID:10421059; IDA PMID:11274744
- Mdk (midkine): involved in, IDA PMID:10683378; ISO; IEA
- Mir3065 (microRNA 3065): involved in, IDA PMID:31281513
- Nmnat1 (nicotinamide nucleotide adenylyltransferase 1): acts upstream of or within, IDA PMID:16914673
- Reg3g (regenerating islet-derived 3 gamma): involved in, IDA PMID:22727489
- Itgb4 (integrin beta 4): involved in, ISS; ISO
- Fabp1 (fatty acid binding protein 1, liver): acts upstream of or within, IDA (occurs in kidney cell) PMID:34370295; IDA (occurs in liver) PMID:34370295
- Sox2 (SRY (sex determining region Y)-box 2): involved in, IEA
- Npr2 (natriuretic peptide receptor 2): involved in, IMP PMID:31220449
- 2310075C17Rik (RIKEN cDNA 2310075C17 gene): acts upstream of or within, IEP PMID:24917243
- Gm14376: acts upstream of or within, IDA PMID:37236343
- Nrp1 (neuropilin 1): involved in, IBA
- Tff1 (trefoil factor 1): acts upstream of or within, TAS PMID:11290420
- Nfib (nuclear factor I/B): acts upstream of or within, IMP PMID:33004674
- Slc1a3 (solute carrier family 1 (glial high affinity glutamate transporter), member 3): acts upstream of or within, IMP PMID:9753165
- Mir17hg (Mir17 host gene (non-protein coding)): acts upstream of or within, IEP PMID:24917243
- Ednra (endothelin receptor type A): involved in, IMP (part of blood vessel remodeling; part of heart development; part of norepinephrine metabolic process; part of sympathetic nervous system development; occurs in sympathetic neuron) PMID:25197047
- 1700123M08Rik (RIKEN cDNA 1700123M08 gene): acts upstream of or within, IEP PMID:24917243
- Lilrb4a (leukocyte immunoglobulin-like receptor, subfamily B, member 4A): acts upstream of or within, IMP PMID:14557414
- Lcp1 (lymphocyte cytosolic protein 1): acts upstream of or within, ISO
- Gm10791 (predicted gene 10791): acts upstream of or within, IEP PMID:24917243

Genes annotated directly: involved in, ISS; IEA; ISO (5):
F2r, Pdgfa, Zfp36l1, Zfp36l2, Ripor1

Genes annotated directly: involved in, ISO (4):
- Dst (dystonin)
- Ecrg4 (ECRG4 augurin precursor)
- Ocm (oncomodulin)
- Reg3a (regenerating islet-derived 3 alpha)

Complexes and other annotated entities (1):
- Coagulation factor VIIa - tissue factor complex: involved in, NAS PMID:18640965

Identifier: GO:0009611
Synonyms: physiological response to wounding
Parent terms: is a response to stress
Child terms with annotated genes: detection of wounding (1); response to injury involved in regulation of muscle adaptation (2); wound healing (289); response to axon injury (59); inflammatory response to wounding (29)
